Transcription factor: ZNF597 (zinc finger protein 597)
Species: Homo sapiens
Database: ChEA3 tissue library, cervix
Content: genes co-expressed with the factor in samples of this tissue

Co-expressed genes (300):
ZNF394 SLA2 MRPL53P1 TTLL9 ATP6V0E1P1 AP000662.9 LEAP2 JMJD6 DNAJC7 DRC9 RPL21P121 RRP8 CTD-2010I16.1 CA14 TUBB1 RPL7AP65 C1orf56 AC011380.8 COX6CP1 RP11-244E17.1 RP1-138A5.2 ZNF776 CTC-571O20.1 AC073065.3 ARL10
RPL29P14 CYCSP52 RP11-478H13.4 RP11-295P9.2 LSM8 SLC10A1 MOCS3 TRIM73 GLB1L RP11-22C8.1 ZSCAN16 SFT2D3 PTCHD1 SYS1 TIMM10B RP11-744K17.8 AC010522.1 RP11-745A24.1 PABPC1P1 HYPK MTND1P9 ELF2 AL365181.1 RP11-479I16.2 BEST1
METTL23 CIDECP1 CH17-38B12.4 RP11-779O18.2 RP11-71H17.1 LHFPL5 AC073063.10 CAND2 RP11-98D18.7 FTLP8 PARP8 GGCX USP49 TTC21A RP11-1017G21.3 TIGD6 RPS20P21 AC019206.1 RP1-128O3.5 HIGD1AP13 UNC79 RP11-358L22.2 HNRNPA3P9 SRR MTRNR2L1
MLLT11 LLPH ZNF549 KLB AC109631.1 ZMYND19P1 RP1L1 RP11-792A8.3 RPL23AP30 KIRREL3 THRSP RP11-333E13.2 PDE12 ST7L RP13-488H8.1 ISG20L2 GMEB1 MYL6BP1 CDKL3 MPLKIP BTBD18 ARRDC3 RP13-122B23.9 ALOX12 RP11-117N2.2
NUP210L MRPS10P1 RP11-5P18.1 PLEKHD1 DPRXP1 ZNF530 RP11-422P24.9 ODAPH RP11-715F3.1 FOXL1 TMOD4 NUAK2 CFAP221 ZSCAN25 EIF4EBP3 AC073072.1 RP11-201O14.2 SDHAF4 ZNF143 RP11-757C15.4 CTC-479C5.11 MCCD1 LEKR1 DNTTIP2 CRIPTOP2
RP11-474L11.5 KIAA2012 SLC6A14 KLF4P1 SLC25A44 RP11-109N23.5 SEBOX EIF1AD RP11-624J6.2 CYCSP2 ZNF563 DNM1P38 GVQW1 AC138744.2 RP11-466G12.3 TRMT10B PRR3 RPS15AP11 CA13 RP3-522J7.5 NDUFB1P1 RP11-59D5__B.3 MDH1B TMCO2 ZNF547
ZKSCAN5 RP11-345I18.1 GPN2 THAP2 CHRNG NKAPD1 PRR13P2 RP11-365D23.2 P2RX5-TAX1BP3 SRP19 ESCO2 MROH7 ZNF789 CREM AC008759.1 BEST4 TMEM145 ZNF426 AC107081.1 DUSP4 CENPL ZNF304 NIFKP9 LL0XNC01-138C3.2 HNRNPA1P49
SNIP1 DNAH17 RP11-397P13.6 KLF3P2 RP5-967N21.7 RP11-203M5.6 IL6 HTRA4 RP11-697E2.10 SMU1 ST8SIA5 SPATA32 AC004980.10 CAMK4 RP11-697E2.6 AC013399.3 HPR GNG7 FOXC2 C18orf32 CTC-308K20.4 MAP3K8 CDKN2AIP APOLD1 RP11-430L17.1
KRT18P31 OPRD1 GLB1L3 SLC25A2 NPAP1 GDI2P2 WHAMMP2 ZNF665 H4C15 CCDC59 OR7E18P STKLD1 AC018867.1 GNAL FBXW10 TGIF1 RPL7AP6 TRPM3 MRPS18C CSTF1 ETV3 RPL31P52 RPS4XP6 METTL6 AC079753.4
PRPF38A TP53TG5 RP11-44F14.1 AC012314.19 RP11-779O18.4 SAP30BP WDR38 CHMP1B NSUN4 GNB3 KCNJ18 COQ10B RP11-286N22.8 C1orf52 ZNF230 RP11-173M1.5 RP11-613C6.4 CCN6 AC242988.1 AK3P5 SNAPC5 ZNF347 CYTH1 C12orf76 SLC24A2
TET2 RPL21P11 KLF10 SENP3-EIF4A1 ANKLE1 RP11-63K6.1 NIM1K RAX2 CCDC38 AC083855.5 RPL31P47 RSPH9 RP1-39G22.4 AC011406.2 MTND3P23 ISY1 SURF1 LDHBP1 OR6X1 MTRNR2L11 MTRNR2L10 ZNF226 DNAAF1 IAPP RP4-612C19.1
RP11-299J3.6 FAM133B CABLES2 RAD1 KRABD2 USE1 RILPL2 ELOCP28 MPPE1 RIBC1 CYP4F8 EPGN RP11-47I22.4 MTRNR2L8 RP11-512N21.1 SLC2A3P4 H4C7 GSTO2 RP1-261D10.1 RP11-760D2.12 MTRES1 RBM22 FAM86B3P RINL MED26
